Organism: Sus scrofa
Source: Gene Ontology annotations
Aspect: molecular function
Evidence codes: IBA biological aspect of ancestor; IEA electronic annotation

Genes annotated directly (4):
- BLM (BLM RecQ like helicase): enables, IEA
- MEN1 (menin 1): enables, IBA; IEA
- TIPIN (TIMELESS interacting protein): enables, IBA
- WRN (WRN RecQ like helicase): enables, IEA

GO term: Y-form DNA binding
Binding to a DNA segment shaped like a Y. This shape occurs when DNA contains a region of paired double-stranded DNA on one end and a region of unpaired DNA strands on the opposite end.
Identifier: GO:0000403
Synonyms: splayed Y-form DNA binding
Parent terms: is a DNA secondary structure binding
